classic galactosemia
Caenorhabditis elegans, Alliance of Genome Resources disease annotations

A galactosemia that has material basis in homozygous or compound heterozygous mutation in the GALT gene on chromosome 9p13.3.

Identifier: DOID:0111459
Synonyms: classic galactosemias; GALAC1; galactose 1 phosphate uridyltransferase deficiency; galactose 1 phosphate uridyl transferase deficiency disease; galactose 1 phosphate uridylyltransferase deficiency; galactosemia I
Parent terms: is a autosomal recessive disease; is a galactosemia
Evidence codes: IEA electronic annotation

Associated genes (1):
- ZK1058.3 (putative galactose-1-phosphate uridylyltransferase): implicated via orthology, IEA based on GALT (Hsa), Galt (Dme), Galt (Rno), galt (Dre)
